Organism: Escherichia coli K-12
Source: Gene Ontology annotations
Aspect: biological process
Evidence codes: IBA biological aspect of ancestor; IEA electronic annotation; IMP mutant phenotype

Genes annotated directly (1):
- crcB (F(-) channel): involved in, IMP PMID:25156118; IBA; IEA

GO term: cellular detoxification of fluoride
Any process carried out at the cellular level that reduces or removes the toxicity of a fluoride. These may include chemical modification or transport of fluoride away from sensitive areas and to compartments or complexes whose purpose is sequestration of the toxic substance.
Identifier: GO:0140114
Parent terms: is a detoxification of inorganic compound; is a cellular detoxification; part of cellular response to fluoride
